negative regulation of intrinsic apoptotic signaling pathway by p53 class mediator
Danio rerio, Gene Ontology annotations

Any process that stops, prevents or reduces the frequency, rate or extent of intrinsic apoptotic signaling pathway by p53 class mediator.

Identifier: GO:1902254
Synonyms: down regulation of intrinsic apoptotic signaling pathway by p53 class mediator; down regulation of intrinsic apoptotic signaling pathway by signal transduction by p53 class mediator; down-regulation of intrinsic apoptotic signaling pathway by p53 class mediator; down-regulation of intrinsic apoptotic signaling pathway by signal transduction by p53 class mediator; downregulation of intrinsic apoptotic signaling pathway by p53 class mediator; downregulation of intrinsic apoptotic signaling pathway by signal transduction by p53 class mediator
Parent terms: is a negative regulation of signal transduction by p53 class mediator; is a regulation of intrinsic apoptotic signaling pathway by p53 class mediator; is a negative regulation of intrinsic apoptotic signaling pathway
Regulates: negatively regulates intrinsic apoptotic signaling pathway by p53 class mediator
Aspect: biological process
Evidence codes: IBA biological aspect of ancestor; IGI genetic interaction; IMP mutant phenotype

Genes annotated directly (6):
- bcl6aa (BCL6 transcription repressor aa): acts upstream of or within, IMP PMID:23669349
- bcor (BCL6 corepressor): acts upstream of or within, IMP PMID:23669349
- mdm2 (MDM2 proto-oncogene): acts upstream of or within, IGI with ZFIN:ZDB-MRPHLNO-070126-7, ZFIN:ZDB-MRPHLNO-141210-18 PMID:27882940 | involved in, IBA
- rnf2 (ring finger protein 2): acts upstream of or within, IMP PMID:23669349
- vax1 (ventral anterior homeobox 1): acts upstream of or within, IGI with ZFIN:ZDB-MRPHLNO-130911-10, ZFIN:ZDB-MRPHLNO-130911-11 PMID:23669349
- vax2 (ventral anterior homeobox 2): acts upstream of or within, IGI with ZFIN:ZDB-MRPHLNO-130911-10, ZFIN:ZDB-MRPHLNO-130911-11 PMID:23669349
